THAP7 (THAP domain containing 7)
Homo sapiens, ChEA3, Enrichr query co-occurrence library

Content: the 300 genes that most often appear with the factor in gene lists submitted for enrichment analysis

Co-occurring genes (298):
MRPS12, MRPL41, BHLHE40, NCOA3, MRPS7, ITM2C, ATP5F1D, SCAND1, RABAC1, APRT, JUNB, PKN1, NDUFS7, ADRM1, DNPEP, DDOST, SLC25A1, MRPL12, GADD45GIP1, TRMT2A, NUBP2, GDF15, HSPB1, HOOK2, RPLP1,
ABCB1, JUN, NR1H2, NAPSA, ALDOA, LRIG1, YDJC, GPX4, NDUFB7, SIVA1, SMIM29, RNF126, EGR1, EXOSC4, ZNRD2, DDR2, PXDN, JUND, ID3, NOC4L, TIMM13, CCDC85B, NDUFS8, CEBPB, HCFC1R1,
SSBP4, H2AX, SNRPB, ID1, PGLS, CDT1, AURKB, RPS15, PRKCSH, CSTB, PTP4A3, PPDPF, FKBP8, SDF2L1, POLR1B, IRF2BP1, MRPS34, HMGA1, TRAF3, COPE, RANBP1, GADD45B, PIN1, EIF3G, TMEM160,
S100A9, ZNHIT2, FASTK, EDF1, MBD3, AURKAIP1, MRPL13, MRPL4, ALKBH7, TSSC4, HSPBP1, FBXL15, RPL36, POLR2E, GPAA1, GNB1L, ANTKMT, ARL2, RPL18, ELOB, CTDSP2, MLF2, HSPA8, MAP2K2, ESS2,
FANCA, EEF2, COMT, POP7, DCXR, LZTR1, PIGQ, IER2, TBL3, TRMT61A, PRNP, CCDC124, PUF60, LGALS1, GIPC1, STUB1, PIM3, FASN, MYC, DPM3, SRMS, H1-10, MED16, KLHL22, CIRBP,
RPS9, PNKP, RPS2, RPLP2, RUVBL2, ESRRA, VPS28, ATF4, TSPO, EXOSC5, NR2F6, IGF2BP3, PLEKHJ1, MRPL55, ZDHHC8, NME3, GNB2, POLR2I, SSNA1, RPL28, ACD, NEURL1, RBM42, MKNK2, MED15,
PSMA7, UBE2S, CRIP2, RPS19BP1, MRTFA, PCYT2, POLR2L, LY6E, DPP7, MT2A, NAA38, DDIT4, CHCHD10, PDPK1, EPRS1, AGPAT2, ACTB, AP2S1, ARHGDIA, NDUFA11, NR5A1, RPS21, PSMB10, BSG, GNPDA1,
PLEC, TXNRD2, GAPDH, GPX1, NDUFV1, RPS5, RPUSD1, SAC3D1, LMNA, ATP6V0B, SREBF1, TUBB4B, UBE2M, RPS16, DUSP12, CDK2AP2, MIB2, RPL18A, UQCR11, CLPP, ZDHHC12, SLC75A1, JOSD2, CITED2, GALK1,
RPS14, YIF1A, CCND3, HHAT, BAD, B3GAT3, TOMM40, MPG, FOS, COMTD1, ABHD17A, MRPL34, BLVRB, NDUFAF3, DOHH, NCAPH2, NCOR2, CIC, LSM4, RPL35, TRAPPC6A, SF3B5, CDKN1A, TXNIP, HOOK1,
POLR2J, TMEM147, EIF5A, MRPS26, SSR4, NOP53, MCRIP2, YIF1B, RAD23A, MRPL28, PI4KA, EPN1, EIF4EBP1, SQSTM1, SLC25A10, HIRA, BAX, PPP4C, DGCR6L, ROMO1, POLR1G, PPAN, ASPSCR1, SLC33A2, MRPL40,
ECI1, SLC25A39, RPS19, HRAS, KEAP1, MRPL54, FEM1C, NHP2, RPLP0, SERTAD1, AKT1S1, PPIB, MRPL52, CUTA, RPS28, SH3GL1, KLF16, TUBB2A, PTGES2, PAFAH1B3, MAZ, DCTPP1, LONP1, ANAPC11, GC,
OAZ1, MRPL36, STOML1, RNASEH1P1, XAB2, SGTA, GRN, MLST8, GSTP1, GUK1, TRAPPC5, TPI1, HMG20B, NT5C, RPL8, SNAP29, LSM2, NDUFB10, COMMD4, SELENOM, CKB, ZFTRAF1, DGCR2
